Organism: Drosophila melanogaster
Source: FlyEnrichr library GO Biological Process 2018
Set type: genes annotated to a Gene Ontology biological process

Genes (43):
if Obsc up Mical kon Zasp66 tn wupA Mlc2 CanB2 rols Act88F sls Scgdelta Actn l(2)efl bt rt hts spdi ball mys Prm C3G tw
flr tmod Zasp52 bru1 Mlp84B Bsg Zasp67 rhea DAAM fln Dg cher mask Lasp how fliI zip Mhc

Gene set: myofibril assembly (GO:0030239)
